negative regulation of hepatocyte growth factor receptor signaling pathway
Rattus norvegicus, Gene Ontology annotations

Any process that stops, prevents or reduces the frequency, rate or extent of hepatocyte growth factor receptor signaling pathway.

Identifier: GO:1902203
Synonyms: down regulation of hepatocyte growth factor receptor signaling pathway; down regulation of HGF receptor signaling pathway; down regulation of HGF receptor signalling pathway; down-regulation of hepatocyte growth factor receptor signaling pathway; down-regulation of HGF receptor signaling pathway; down-regulation of HGF receptor signalling pathway
Parent terms: is a negative regulation of signal transduction; is a regulation of hepatocyte growth factor receptor signaling pathway
Regulates: negatively regulates hepatocyte growth factor receptor signaling pathway
Aspect: biological process
Evidence codes: IEA electronic annotation; ISO sequence orthology

Genes annotated directly (1):
- Adamts12 (ADAM metallopeptidase with thrombospondin type 1 motif, 12): involved in, IEA; ISO
